oculocutaneous albinism
Homo sapiens, Rat Genome Database disease ontology annotations

A syndrome characterized by abnormal pigmentation of the skin, hair and eyes.

Identifier: DOID:0050632
Synonyms: tyrosinase-negative albinism; tyrosinase-positive albinism; yellow mutant albinism
Parent terms: is a autosomal recessive disease; is a syndrome; is a Albinism
Child terms with annotated genes: Tietz syndrome (1); Nonsyndromic Oculocutaneous Albinism (11); Brown Oculocutaneous Albinism (1); Syndromic Oculocutaneous Albinism (52)
Evidence codes: EXP inferred from experiment; IAGP association of genotype and phenotype; ISO sequence orthology; ISS sequence or structural similarity

Genes annotated directly (6):
- HPS1 (HPS1 biogenesis of lysosomal organelles complex 3 subunit 1): IAGP from ClinVar; IAGP PMID:16185271
- MITF (melanocyte inducing transcription factor): EXP from CTD PMID:9158138
- OCA2 (OCA2 melanosomal transmembrane protein): IAGP from ClinVar PMID:10649493; IAGP from ClinVar PMID:10671067; IAGP from ClinVar PMID:10987646; 14 more
- SLC45A2 (solute carrier family 45 member 2): ISS from MouseDO
- TYR (tyrosinase): EXP from CTD PMID:2511845; IAGP from ClinVar; IAGP from ClinVar PMID:10671066; 20 more | treatment, ISO PMID:15250938
- TYRP1 (tyrosinase related protein 1): IAGP PMID:8651291

Further genes annotated to more specific terms (57):
- ADA2 (adenosine deaminase 2)
- AP3B1 (adaptor related protein complex 3 subunit beta 1)
- AP3D1 (adaptor related protein complex 3 subunit delta 1)
- BLOC1S3 (biogenesis of lysosomal organelles complex 1 subunit 3)
- BLOC1S4 (biogenesis of lysosomal organelles complex 1 subunit 4)
- BLOC1S5 (biogenesis of lysosomal organelles complex 1 subunit 5)
- BLOC1S6 (biogenesis of lysosomal organelles complex 1 subunit 6)
- CARD14 (caspase recruitment domain family member 14)
- CCL5 (C-C motif chemokine ligand 5)
- CXCR4 (C-X-C motif chemokine receptor 4)
- DCT (dopachrome tautomerase)
- DTNBP1 (dystrobrevin binding protein 1)
- ELANE (elastase, neutrophil expressed)
- ETV6 (ETS variant transcription factor 6)
- HMGCR (3-hydroxy-3-methylglutaryl-CoA reductase)
- HPS3 (HPS3 biogenesis of lysosomal organelles complex 2 subunit 1)
- HPS4 (HPS4 biogenesis of lysosomal organelles complex 3 subunit 2)
- HPS5 (HPS5 biogenesis of lysosomal organelles complex 2 subunit 2)
- HPS6 (HPS6 biogenesis of lysosomal organelles complex 2 subunit 3)
- IL1RN (interleukin 1 receptor antagonist)
- IL36RN (interleukin 36 receptor antagonist)
- ITK (IL2 inducible T cell kinase)
- KXD1 (KxDL motif containing 1)
- LOC126806063
- LOC126862264
- LOC126862662
- LPIN2 (lipin 2)
- LRMDA (leucine rich melanocyte differentiation associated)
- LYST (lysosomal trafficking regulator)
- MC1R (melanocortin 1 receptor)
- MEFV (MEFV innate immunity regulator, pyrin)
- MVK (mevalonate kinase)
- NLRC4 (NLR family CARD domain containing 4)
- NLRP12 (NLR family pyrin domain containing 12)
- NLRP3 (NLR family pyrin domain containing 3)
- NOD2 (nucleotide binding oligomerization domain containing 2)
- PRF1 (perforin 1)
- PSMB8 (proteasome 20S subunit beta 8)
- PSTPIP1 (proline-serine-threonine phosphatase interacting protein 1)
- RAB27A (RAB27A, member RAS oncogene family)
- RAB38 (RAB38, member RAS oncogene family)
- RABGGTA (Rab geranylgeranyltransferase subunit alpha)
- SGSH (N-sulfoglucosamine sulfohydrolase)
- SH2D1A (SH2 domain containing 1A)
- SLC24A5 (solute carrier family 24 member 5)
- SLC7A11 (solute carrier family 7 member 11)
- SLC7A7 (solute carrier family 7 member 7)
- SMCHD1 (structural maintenance of chromosomes flexible hinge domain containing 1)
- STING1 (stimulator of interferon response cGAMP interactor 1)
- STX11 (syntaxin 11)
- STXBP2 (syntaxin binding protein 2)
- TNFRSF1A (TNF receptor superfamily member 1A)
- UNC13D (unc-13 homolog D)
- VPS33A (VPS33A core subunit of CORVET and HOPS complexes)
- WDR45 (WD repeat domain 45)
- XIAP (X-linked inhibitor of apoptosis)
- ZDHHC15 (zDHHC palmitoyltransferase 15)
